Organism: Homo sapiens
Source: miEAA, TransmiR Transcription factors precursor

microRNAs (9):
hsa-mir-146b, hsa-let-7a-5p, hsa-let-7b, hsa-mir-370, hsa-mir-301b, hsa-mir-152, hsa-mir-301a, hsa-mir-148a, hsa-mir-519c

microRNA set: IL6
